ADCK2 (aarF domain containing kinase 2)
Homo sapiens, KEA3, BioGRID 2021 library

Content: binding partners from BioGRID

Interacting proteins (26):
ADCK2, APOO, CLPB, DIABLO, GPI, HTRA2, IL17RC, IMMP1L, IMMP2L, KCNA5, LRRC8B, MRPL22, MTDH, NMUR2, NRDC, OMA1, PARL, PDK2, PMPCB, SLC4A8, SLC9D1, SREBF2, STOML2, YME1L1, YWHAQ,
ZNRF4
